Organism: Xenopus tropicalis
Source: Alliance of Genome Resources disease annotations
Evidence codes: IEA electronic annotation

Associated genes (1):
- grb7 (growth factor receptor bound protein 7): marker via orthology, IEA based on GRB7 (Hsa)

Disease: gastrointestinal carcinoma
A gastrointestinal system cancer that has material basis in epithelial cells.
Identifier: DOID:0050922
Synonyms: digestive system carcinoma
Parent terms: is a carcinoma; is a gastrointestinal system cancer
